Organism: Homo sapiens
Source: miEAA, GO Annotations indirect mature

microRNAs (17):
hsa-miR-26b-5p, hsa-miR-6847-5p, hsa-miR-107, hsa-miR-615-3p, hsa-miR-1178-5p, hsa-miR-759, hsa-miR-296-3p, hsa-miR-143-5p, hsa-miR-1229-3p, hsa-miR-6499-3p, hsa-miR-331-3p, hsa-miR-6801-5p, hsa-miR-6792-5p, hsa-miR-4257, hsa-miR-155-5p, hsa-miR-6733-3p, hsa-miR-4519

microRNA set: phosphoglycerate dehydrogenase activity (GO:0004617)
